Organism: Rattus norvegicus
Source: Gene Ontology annotations
Aspect: molecular function
Evidence codes: ISO sequence orthology

Genes annotated directly: enables, ISO (4):
- Cbx5 (chromobox 5)
- Cbx1 (chromobox 1)
- Cbx3 (chromobox 3)
- L3mbtl1 (L3MBTL histone methyl-lysine binding protein 1)

GO term: histone H1K26me1 reader activity
A histone reader that recognizes a histone H1 monomethylated at lysine 26.
Identifier: GO:0160267
Parent terms: is a histone H1 reader activity
